Compound: Rauwolscine
Species: Homo sapiens
Database: DSigDB
Evidence: ChEMBL activity

Targets (1):
- ADRA2A (adrenoceptor alpha 2A)
